GO0030299 intestinal cholesterol absorption
Homo sapiens, miEAA, miRWalk GO mature

microRNAs (14):
- hsa-miR-30a-5p
- hsa-miR-26b-3p
- hsa-miR-335-5p
- hsa-miR-19b-3p
- hsa-miR-149-5p
- hsa-miR-93-5p
- hsa-miR-130a-3p
- hsa-miR-124-3p
- hsa-miR-744-5p
- hsa-miR-128-3p
- hsa-miR-92b-3p
- hsa-miR-130b-3p
- hsa-let-7b-5p
- hsa-miR-92a-3p
